# commitment complex

Organism: Homo sapiens
Source: Harmonizome dataset COMPARTMENTS Text-mining Protein Localization Evidence Scores
Set type: cellular component
Association: protein-cellular component associations from automated text-mining of biomedical literature
Measurement: association by text-mining

A spliceosomal complex that is formed by association of the U1 snRNP with the 5' splice site of an unspliced intron in an RNA transcript. (Gene Ontology, GO_0000243)

Genes (102):
U2AF2, PAX5, FLT3LG, PRPF40A, SF1, GATA3, CRIPTO, PARP14, SPI1, GDF3, CD4, ECI1, ZBTB7B, SLAMF6, IGLL1, KLF1, SNRK, PAX2, ETV5, DDX23, MBD1, OMD, IL7, PRPF6, G6PC2,
ZIC1, ID2, SH3PXD2B, SLITRK1, SLAMF1, HBG2, IGLV7-43, FOS, LXN, ZFP36, GATA2, PAX3, RARRES2, CSF2, TBX2, MITF, BCL6, BCL11B, OGN, PNP, DPYSL3, SOX4, UROD, LSS, BAK1,
RUNX2, CDK1, GATA1, EOMES, FLT3, TCF7, NKX2-5, SNRPD1, LMO2, CD34, UBR5, ST13, DAZL, E2F1, KRT1, TP53, MT2A, RAG1, RUVBL2, ESCO2, BGN, NOTCH1, KRT14, WDR5, RARB,
CDC25B, ALAD, TAL1, KLHL27, NPB, MADCAM1, SP7, HMBS, LCK, POU5F1, UBA52, GPC3, RBP3, PIN1, UBC, DCN, GLI2, TFRC, DDX47, IL7R, RPS27A, BCL2L1, CD19, FMOD, BCL10,
ZBTB16, OLIG2
